COP1
Saccharomyces cerevisiae, YeastEnrichr library GO Biological Process 2018

Set type: genes annotated to a Gene Ontology biological process

Genes (54):
USO1, YPT1, SEH1, APL5, BPH1, CDC50, ARF1, YPT53, APL3, SGF29, PEP8, TRS85, VPS35, APS2, GPI8, VAM3, ARF2, TEM1, ARF3, ATG9, SLO1, RAS1, CDC3, YPT7, RAS2,
SEC31, SPR3, SEC17, ERV25, YPT52, CDC7, RIC1, PIR1, DNF1, CDC55, DNF2, YPT6, DNF3, GAB1, TMN3, SYN8, VAM7, RET3, JSN1, PEP12, SEC27, BUB2, SML1, ECM30, BTN2,
TMN2, GSF2, ATG8, EMP24
